# warts

Organism: Homo sapiens
Source: Harmonizome dataset GeneRIF Biological Term Annotations
Set type: biological term
Association: gene-biological term associations from literature-supported statements describing functions of genes
Measurement: association by literature curation

Genes (10):
- APOBEC3A (apolipoprotein B mRNA editing enzyme catalytic subunit 3A)
- APOBEC3B (apolipoprotein B mRNA editing enzyme catalytic subunit 3B)
- APOBEC3H (apolipoprotein B mRNA editing enzyme catalytic subunit 3H)
- CDK1 (cyclin dependent kinase 1)
- HLA-DQA1 (major histocompatibility complex, class II, DQ alpha 1)
- HLA-DQB1 (major histocompatibility complex, class II, DQ beta 1)
- HTRA2 (HtrA serine peptidase 2)
- IFNG (interferon gamma)
- IL4 (interleukin 4)
- LATS1 (large tumor suppressor kinase 1)
